Organism: Gallus gallus
Source: Gene Ontology annotations
Aspect: biological process
Evidence codes: IBA biological aspect of ancestor

Genes annotated directly (1):
- OMG (oligodendrocyte myelin glycoprotein): involved in, IBA

Further genes annotated to more specific terms (2):
CSPG5, NREP

GO term: neuron projection regeneration
The regrowth of neuronal processes such as axons or dendrites in response to their loss or damage.
Identifier: GO:0031102
Parent terms: is a regeneration; is a neuron projection development; is a cellular response to stress
Child terms with annotated genes: axon regeneration (2)
